Set: Hoarseness
Species: Homo sapiens
Database: Harmonizome dataset DisGeNET Gene-Phenotype Associations
Link: https://www.disgenet.org/browser/0/1/0/C0019825
Set type: phenotype
Association: gene-phenotype associations curated from genetic association studies
Measurement: genetic association by data aggregation from genome-wide association and other genetic association studies

Genes (82):
SDHC BAZ1B PTEN MCL1 RAI1 SIN3A THRA FLNA TBL2 IDS SDHAF2 GNE CDC73 TTR ASAH1 MLXIPL RFC2 GPC3 CSHL1 ELN RNASEH2C KRT17 EDA EZH2 GPC4
EED RBPJ ADAR BMP2 ARID1B MATR3 GNPTAB PTH TRPV4 SPART ACAN RNASEH2A ALB GPR101 TRH LAMB3 LIFR MYH14 MFN2 PNN AFF2 DEAF1 CALCR SLC6A8 TRIP12
FBN1 IQSEC2 AGA HRAS SDHD LAMA3 GTF2IRD1 RNASEH2B IFIH1 ECM1 CLIP2 FLNC TUBB4A AIP NSD1 SERPING1 LTBP3 CALR SLC19A2 GTF2I TREX1 TUBB3 SLC26A2 C1R ABCB6
SUZ12 SAMHD1 FLII LEMD3 SMPX LIMK1 LAMC2
